Relations of Homo sapiens TAS2R7 in MSigDB transcription factor motif sets, through Pathway Commons

TAS2R7 has its expression controlled by POU1F1; PRRX2.